# Hearing disability

Organism: Homo sapiens
Source: DisGeNET, all sources
Class: Disease or Syndrome

Score below 0.1, mostly text-mined (6):
ACE MYH9 CXCR4 TRRAP MYH14 ILDR1

UMLS: C0848765
